Organism: Drosophila melanogaster
Source: FlyEnrichr library GO Biological Process GeneRIF
Set type: genes linked to the term through PubMed papers that mention both

Genes (20):
- ap (apterous)
- aPKC (atypical protein kinase C)
- BEAF-32 (Boundary element-associated factor of 32kD)
- brk (brinker)
- ci (cubitus interruptus)
- CycG (Cyclin G)
- dap (dacapo)
- Fur1 (Furin 1)
- heix (heixuedian)
- hh (hedgehog)
- l(2)gl (lethal (2) giant larvae)
- Mad (Mothers against dpp)
- mol (moladietz)
- oc (ocelliless)
- salm (spalt major)
- Skp2 (S-phase kinase-associated protein 2)
- smo (smoothened)
- toy (twin of eyeless)
- zen (zerknullt)
- zld (zelda)

Gene list: positive regulation of translation (GO:0045727)
